ABalaa
Caenorhabditis elegans, WormBase anatomy annotations

embryonic cell

Identifier: WBbt:0006039
Parent terms: is a embryonic cell

Genes expressed here (20):
- ceh-43 (Homeobox domain-containing protein;Homeobox protein ceh-43): WBPaper00004947
- cnd-1 (Neurogenic differentiation factor 1): WBPaper00004409; WBPaper00031983
- egl-18 (Putative transcription factor egl-18): WBPaper00004833
- elt-6 (Transcription factor elt-6): WBPaper00004833
- glp-1 (glp-1/Notch intracellular domain): WBPaper00001941
- hcp-3 (Histone H3-like centromeric protein hcp-3): uncertain, WBPaper00005281
- inx-3 (Innexin-3): WBPaper00005835
- lag-2 (Protein lag-2): WBPaper00002635
- mes-3 (Polycomb protein mes-3): WBPaper00005019
- mrg-1 (Mortality factor related protein 1): WBPaper00028985
- nhr-2 (Nuclear hormone receptor family member nhr-2): WBPaper00002779
- plp-1 (Transcriptional activator plp-1): WBPaper00032400
- scc-1 (Sister chromatid cohesion protein 1): WBPaper00005937
- sdz-33 (F-box associated domain-containing protein sdz-33): WBPaper00024645
- sdz-36 (SKN-1 Dependent Zygotic transcript): WBPaper00024645
- sdz-4 (F-box domain-containing protein): WBPaper00024645
- sun-1 (Sun domain-containing protein 1): WBPaper00006526
- tbx-37 (T-box protein 37): WBPaper00013403
- tbx-38 (T-box protein 38): WBPaper00013403
- unc-40 (Netrin receptor unc-40): WBPaper00002571
